# NONMMUG043085

Organism: Mus musculus
Source: miEAA, NPInter mature

microRNAs (4):
- mmu-miR-1192
- mmu-miR-379-5p
- mmu-miR-411-3p
- mmu-miR-495-3p
